GO term: positive regulation of chromosome separation
Species: Bos taurus
Database: Gene Ontology annotations
Description: Any process that activates or increases the frequency, rate or extent of chromosome separation.
Identifier: GO:1905820
Synonyms: up regulation of chromosome separation; up-regulation of chromosome separation; upregulation of chromosome separation
Parent terms: is a positive regulation of cell cycle process; is a regulation of chromosome separation
Regulates: positively regulates chromosome separation
Child terms with annotated genes: positive regulation of mitotic sister chromatid separation (12); positive regulation of meiotic chromosome separation (1)
Aspect: biological process
Evidence codes: IEA electronic annotation

Genes annotated directly: involved in, IEA (4):
NCAPG, NCAPG2, SMC2, SMC4

Further genes annotated to more specific terms (13):
A0A3Q1M862, ANAPC11, ANAPC5, ANAPC7, CDC20, CDC23, CUL3, MAPK15, NSMCE2, PLK1, RB1, SKA1, SKA3
